rDNA heterochromatin formation (GO:0000183)
Homo sapiens, miEAA, GO Annotations indirect mature

microRNAs (237):
hsa-let-7a-2-3p, hsa-let-7a-5p, hsa-let-7b-5p, hsa-let-7c-3p, hsa-let-7c-5p, hsa-let-7g-3p, hsa-miR-100-3p, hsa-miR-100-5p, hsa-miR-101-3p, hsa-miR-103a-3p, hsa-miR-107, hsa-miR-1180-3p, hsa-miR-1202, hsa-miR-1224-5p, hsa-miR-124-3p, hsa-miR-1246, hsa-miR-125b-5p, hsa-miR-126-3p, hsa-miR-1262, hsa-miR-1275, hsa-miR-128-3p, hsa-miR-1296-3p, hsa-miR-132-3p, hsa-miR-133b, hsa-miR-138-5p,
hsa-miR-142-5p, hsa-miR-144-3p, hsa-miR-146a-3p, hsa-miR-151a-5p, hsa-miR-1538, hsa-miR-155-3p, hsa-miR-155-5p, hsa-miR-15a-5p, hsa-miR-15b-5p, hsa-miR-16-5p, hsa-miR-17-5p, hsa-miR-181a-5p, hsa-miR-181b-5p, hsa-miR-181c-5p, hsa-miR-181d-5p, hsa-miR-186-5p, hsa-miR-1910-3p, hsa-miR-1911-3p, hsa-miR-192-5p, hsa-miR-193a-3p, hsa-miR-193b-3p, hsa-miR-194-3p, hsa-miR-195-5p, hsa-miR-196b-3p, hsa-miR-198,
hsa-miR-199a-5p, hsa-miR-199b-5p, hsa-miR-19a-3p, hsa-miR-19b-3p, hsa-miR-200c-3p, hsa-miR-204-5p, hsa-miR-21-5p, hsa-miR-215-5p, hsa-miR-216a-5p, hsa-miR-217-5p, hsa-miR-22-3p, hsa-miR-221-3p, hsa-miR-23a-3p, hsa-miR-23b-3p, hsa-miR-2467-5p, hsa-miR-25-3p, hsa-miR-2682-5p, hsa-miR-27b-3p, hsa-miR-29c-3p, hsa-miR-301a-5p, hsa-miR-301b-5p, hsa-miR-3133, hsa-miR-3144-3p, hsa-miR-3148, hsa-miR-3157-5p,
hsa-miR-3160-3p, hsa-miR-3188, hsa-miR-3190-5p, hsa-miR-32-5p, hsa-miR-323b-3p, hsa-miR-328-3p, hsa-miR-331-3p, hsa-miR-34a-3p, hsa-miR-34a-5p, hsa-miR-34b-5p, hsa-miR-34c-5p, hsa-miR-3616-3p, hsa-miR-363-3p, hsa-miR-3667-5p, hsa-miR-367-3p, hsa-miR-3689d, hsa-miR-373-3p, hsa-miR-3915, hsa-miR-3918, hsa-miR-3921, hsa-miR-3926, hsa-miR-3928-3p, hsa-miR-3929, hsa-miR-3972, hsa-miR-3973,
hsa-miR-3975, hsa-miR-3978, hsa-miR-424-5p, hsa-miR-425-5p, hsa-miR-4252, hsa-miR-4253, hsa-miR-4304, hsa-miR-4423-3p, hsa-miR-4436b-3p, hsa-miR-4447, hsa-miR-4472, hsa-miR-4474-5p, hsa-miR-4478, hsa-miR-4487, hsa-miR-449a, hsa-miR-449b-3p, hsa-miR-449b-5p, hsa-miR-449c-5p, hsa-miR-4511, hsa-miR-4519, hsa-miR-451b, hsa-miR-4525, hsa-miR-4632-5p, hsa-miR-4634, hsa-miR-4649-3p,
hsa-miR-4653-5p, hsa-miR-4662a-5p, hsa-miR-4665-5p, hsa-miR-4666b, hsa-miR-4668-5p, hsa-miR-4669, hsa-miR-4679, hsa-miR-4685-5p, hsa-miR-4689, hsa-miR-4691-3p, hsa-miR-4699-5p, hsa-miR-4701-3p, hsa-miR-4716-3p, hsa-miR-4722-5p, hsa-miR-4723-5p, hsa-miR-4745-3p, hsa-miR-4755-3p, hsa-miR-4764-5p, hsa-miR-4779, hsa-miR-4783-3p, hsa-miR-4786-5p, hsa-miR-4793-3p, hsa-miR-4802-3p, hsa-miR-484, hsa-miR-485-5p,
hsa-miR-486-3p, hsa-miR-493-5p, hsa-miR-497-5p, hsa-miR-4999-3p, hsa-miR-5006-5p, hsa-miR-5008-5p, hsa-miR-500a-3p, hsa-miR-5010-5p, hsa-miR-508-5p, hsa-miR-512-5p, hsa-miR-520c-3p, hsa-miR-520g-3p, hsa-miR-520h, hsa-miR-542-3p, hsa-miR-543, hsa-miR-548at-5p, hsa-miR-548e-5p, hsa-miR-548s, hsa-miR-558, hsa-miR-5583-3p, hsa-miR-5680, hsa-miR-5698, hsa-miR-578, hsa-miR-606, hsa-miR-6079,
hsa-miR-6089, hsa-miR-615-3p, hsa-miR-625-5p, hsa-miR-642a-3p, hsa-miR-642b-3p, hsa-miR-6507-3p, hsa-miR-6511a-5p, hsa-miR-6512-3p, hsa-miR-661, hsa-miR-671-5p, hsa-miR-6720-5p, hsa-miR-6730-3p, hsa-miR-6735-5p, hsa-miR-6736-5p, hsa-miR-6742-3p, hsa-miR-6753-5p, hsa-miR-6771-3p, hsa-miR-6776-5p, hsa-miR-6783-5p, hsa-miR-6794-5p, hsa-miR-6798-5p, hsa-miR-6799-5p, hsa-miR-6805-5p, hsa-miR-6808-5p, hsa-miR-6817-3p,
hsa-miR-6825-5p, hsa-miR-6828-5p, hsa-miR-6837-5p, hsa-miR-6838-5p, hsa-miR-6849-3p, hsa-miR-6851-5p, hsa-miR-6858-5p, hsa-miR-6870-5p, hsa-miR-6873-3p, hsa-miR-6879-5p, hsa-miR-6884-5p, hsa-miR-6893-5p, hsa-miR-7-5p, hsa-miR-7110-3p, hsa-miR-7111-5p, hsa-miR-7113-5p, hsa-miR-7160-3p, hsa-miR-7162-3p, hsa-miR-766-3p, hsa-miR-767-5p, hsa-miR-7703, hsa-miR-7843-5p, hsa-miR-7852-3p, hsa-miR-8070, hsa-miR-8076,
hsa-miR-8485, hsa-miR-874-5p, hsa-miR-877-3p, hsa-miR-9-5p, hsa-miR-92a-3p, hsa-miR-92b-3p, hsa-miR-93-5p, hsa-miR-940, hsa-miR-942-3p, hsa-miR-98-5p, hsa-miR-99a-5p, hsa-miR-99b-5p
